# prostate duct

Organism: Mus musculus
Source: Alliance of Genome Resources curated wild-type expression
Aspect: anatomical structure

Genes expressed here (3):
- Hoxd13 (homeobox D13): (TS28, RNA in situ) PMID:7490883
- Lgr5 (leucine rich repeat containing G protein coupled receptor 5): (TS28, RNA in situ) PMID:36070687
- Nkx3-1 (NK3 homeobox 1): (TS28, knock-in reporter) PMID:23813564

Identifier: EMAPA:36568
Parent terms: part of prostate gland
